microRNA set: T cell receptor V(D)J recombination (GO:0033153)
Species: Homo sapiens
Database: miEAA, GO Annotations indirect mature

microRNAs (3):
hsa-miR-132-3p, hsa-miR-16-5p, hsa-miR-26b-5p
